Asceptichrome
Homo sapiens, DSigDB

Evidence: PubChem bioassay activity

Targets (1):
- TDP1 (tyrosyl-DNA phosphodiesterase 1): Potency 3.5969 uM; Potency 4.5282 uM
